regulation of branching involved in salivary gland morphogenesis by mesenchymal-epithelial signaling
Mus musculus, Gene Ontology annotations

Any process that modulates the rate, frequency, or extent of branching involved in salivary gland morphogenesis as a result of signals being generated by the mesenchyme and received and interpreted by the salivary gland epithelium.

Identifier: GO:0060665
Synonyms: regulation of branching involved in salivary gland morphogenesis by mesenchymal-epithelial signalling
Parent terms: is a mesenchymal-epithelial cell signaling; is a regulation of branching involved in salivary gland morphogenesis
Aspect: biological process
Evidence codes: IDA direct assay; IMP mutant phenotype; ISO sequence orthology

Genes annotated directly (5):
- Hgf (hepatocyte growth factor): acts upstream of or within, IMP PMID:14517989; ISO
- Fgfr1 (fibroblast growth factor receptor 1): acts upstream of or within, IDA PMID:18559345
- Met (met proto-oncogene, receptor tyrosine kinase): acts upstream of or within, IMP PMID:14517989
- Fgf10 (fibroblast growth factor 10): acts upstream of or within, IDA PMID:18559345
- Fgf7 (fibroblast growth factor 7): acts upstream of or within, IDA PMID:18559345
